Relations of Homo sapiens TUB in curated interaction databases, through Pathway Commons

TUB interacts with ABL1 (BioGRID/HPRD) [PMID 10455176]; ANKRD54 (BioGRID) [PMID 33961781]; C4BPA (BioGRID) [PMID 33961781]; ELAVL4 (BioGRID) [PMID 33961781]; GNAQ (HPRD) [PMID 11375483]; GPC1 (BioGRID) [PMID 33961781]; GPC3 (BioGRID) [PMID 33961781]; GRB2 (HPRD) [PMID 10455176]; H2AX (BioGRID) [PMID 33961781]; HASPIN (BioGRID) [PMID 33961781]; IRS1 (HPRD) [PMID 10455176]; JAK2 (BioGRID/HPRD) [PMID 10455176]; KDM5C (BioGRID) [PMID 33961781]; KMT5C (BioGRID) [PMID 19486527]; KRAS (IntAct/BioGRID) [PMID 30194290]; LCK (HPRD) [PMID 10455176]; MAK16 (BioGRID) [PMID 33961781]; MYEF2 (BioGRID) [PMID 33961781]; NME4 (BioGRID) [PMID 33961781]; NRXN3 (BioGRID) [PMID 33961781]; PIK3R1 (HPRD) [PMID 10455176]; PLCG1 (BioGRID/HPRD) [PMID 10455176]; RBM34 (BioGRID) [PMID 33961781]; RORB (BioGRID) [PMID 33961781]; RPF2 (BioGRID) [PMID 33961781].
TUB interacts with SMYD5 (BioGRID) [PMID 33961781]; SRC (HPRD) [PMID 10455176]; TRO (BioGRID) [PMID 33961781]; TULP3 (IntAct/BioGRID) [PMID 28514442, 33961781].